Set: STAT6
Organism: Homo sapiens
Source: Harmonizome dataset MSigDB Cancer Gene Co-expression Modules
Set type: co-expressed gene
Association: gene-gene associations by co-expression of genes across collections of microarray samples
Measurement: gene expression by microarray or RNA-seq
signal transducer and activator of transcription 6, interleukin-4 induced. The protein encoded by this gene is a member of the STAT family of transcription factors. In response to cytokines and growth factors, STAT family members are phosphorylated by the receptor associated kinases, and then form homo- or heterodimers that translocate to the cell nucleus where they act as transcription activators. This protein plays a central role in exerting IL4 mediated biological responses. It is found to induce the expression of BCL2L1/BCL-X(L), which is responsible for the anti-apoptotic activity of IL4. Knockout studies in mice suggested the roles of this gene in differentiation of T helper 2 (Th2) cells, expression of cell surface markers, and class switch of immunoglobulins. Alternative splicing results in multiple transcript variants.[provided by RefSeq, May 2010] (NCBI Entrez Gene Database, 6778)
Link: http://www.broadinstitute.org/gsea/msigdb/cards/GNF2_STAT6

Genes (79):
- DAZAP2 (DAZ associated protein 2)
- PSMB8 (proteasome 20S subunit beta 8)
- PTPN6 (protein tyrosine phosphatase non-receptor type 6)
- USP3 (ubiquitin specific peptidase 3)
- ARHGDIB (Rho GDP dissociation inhibitor beta)
- MSN (moesin)
- DOCK2 (dedicator of cytokinesis 2)
- PRR13 (proline rich 13)
- JUNB (JunB proto-oncogene, AP-1 transcription factor subunit)
- MBD2 (methyl-CpG binding domain protein 2)
- ACTR2 (actin related protein 2)
- TGFB1 (transforming growth factor beta 1)
- ARF6 (ARF GTPase 6)
- GIT2 (GIT ArfGAP 2)
- LCP1 (lymphocyte cytosolic protein 1)
- LRRFIP1 (LRR binding FLII interacting protein 1)
- HLA-B (major histocompatibility complex, class I, B)
- ACTR3 (actin related protein 3)
- ARPC3 (actin related protein 2/3 complex subunit 3)
- HLA-C (major histocompatibility complex, class I, C)
- ARPC2 (actin related protein 2/3 complex subunit 2)
- RIN3 (Ras and Rab interactor 3)
- IQGAP1 (IQ motif containing GTPase activating protein 1)
- LAT2 (linker for activation of T cells family member 2)
- SERP1 (stress associated endoplasmic reticulum protein 1)
- CORO1A (coronin 1A)
- HLA-E (major histocompatibility complex, class I, E)
- HLA-G (major histocompatibility complex, class I, G)
- HCLS1 (hematopoietic cell-specific Lyn substrate 1)
- VAV1 (vav guanine nucleotide exchange factor 1)
- ARPC1B (actin related protein 2/3 complex subunit 1B)
- CLIC1 (CLIC family member 1)
- HLA-F (major histocompatibility complex, class I, F)
- LAPTM5 (lysosomal protein transmembrane 5)
- SEC11A (SEC11 homolog A, signal peptidase complex subunit)
- TUT7 (terminal uridylyl transferase 7)
- FXYD5 (FXYD domain containing ion transport regulator 5)
- LSP1 (lymphocyte specific protein 1)
- GPSM3 (G protein signaling modulator 3)
- ELF4 (E74 like ETS transcription factor 4)
- TRIM38 (tripartite motif containing 38)
- CD48 (CD48 molecule)
- CMTM6 (CKLF like MARVEL transmembrane domain containing 6)
- SELL (selectin L)
- GRK6 (G protein-coupled receptor kinase 6)
- HLA-A (major histocompatibility complex, class I, A)
- MOB1A (MOB kinase activator 1A)
- TAPBP (TAP binding protein)
- CYBC1 (cytochrome b-245 chaperone 1)
- PAK2 (p21 (RAC1) activated kinase 2)
- LYN (LYN proto-oncogene, Src family tyrosine kinase)
- EMP3 (epithelial membrane protein 3 (MAM blood group))
- CD53 (CD53 molecule)
- ICAM3 (intercellular adhesion molecule 3)
- ARPC5 (actin related protein 2/3 complex subunit 5)
- RNASET2 (ribonuclease T2)
- CAPZA1 (capping actin protein of muscle Z-line subunit alpha 1)
- CYBA (cytochrome b-245 alpha chain)
- OSTF1 (osteoclast stimulating factor 1)
- FMNL1 (formin like 1)
- BNIP2 (BCL2 interacting protein 2)
- GMIP (GEM interacting protein)
- CAP1 (cyclase associated actin cytoskeleton regulatory protein 1)
- SNAP23 (synaptosome associated protein 23)
- TYK2 (tyrosine kinase 2)
- ADPGK (ADP dependent glucokinase)
- RAC2 (Rac family small GTPase 2)
- WAS (WASP actin nucleation promoting factor)
- ANXA11 (annexin A11)
- EVI2B (ecotropic viral integration site 2B)
- MYD88 (MYD88 innate immune signal transduction adaptor)
- ACAP2 (ArfGAP with coiled-coil, ankyrin repeat and PH domains 2)
- INPP5D (inositol polyphosphate-5-phosphatase D)
- PSMB10 (proteasome 20S subunit beta 10)
- STAT6 (signal transducer and activator of transcription 6)
- B2M (beta-2-microglobulin)
- CORO7 (coronin 7)
- CASP4 (caspase 4)
- TCIRG1 (T cell immune regulator 1, ATPase H+ transporting V0 subunit a3)
